# oxyphilic adenoma

Organism: Danio rerio
Source: Alliance of Genome Resources disease annotations
Evidence codes: IEA electronic annotation

A usually benign glandular tumor composed of oxyphil cells, large cells with small irregular nuclei and dense acidophilic granules due to the presence of abundant MITOCHONDRIA. Oxyphil cells, also known as oncocytes, are found in oncocytomas of the kidney, salivary glands, and endocrine glands. In the thyroid gland, oxyphil cells are known as Hurthle cells and Askanazy cells.

Associated genes (2):
- kita (KIT proto-oncogene, receptor tyrosine kinase a): marker via orthology, IEA based on KIT (Hsa)
- kitb (KIT proto-oncogene, receptor tyrosine kinase b): marker via orthology, IEA based on KIT (Hsa)

Identifier: DOID:5389
Synonyms: follicular adenoma, oxyphilic cell; Huerthle cell tumor; Hurthle Cell Tumor; oncocytoma
Parent terms: is a endocrine organ benign neoplasm; is a adenoma
